protein tyrosine kinase binding (GO:1990782)
Caenorhabditis elegans, WormEnrichr library GO Molecular Function GeneRIF Predicted zscore

Set type: genes predicted for the term from their co-expression with genes already linked to it

Genes (200):
aat-3, acy-3, adm-2, aex-3, ajm-1, alg-1, apa-2, apl-1, atgp-1, attf-4, B0198.3, bam-2, blmp-1, bug-1, C11E4.6, C24A8.6, C34F6.10, camt-1, cbp-1, cdh-1, cdh-9, cfi-1, clc-8, crb-1, cst-2,
ctbp-1, daf-19, daf-3, daf-4, daf-5, ddr-1, ddr-2, deb-1, dep-1, dgn-1, dip-2, dlg-1, dlk-1, dmd-6, dnbp-1, dys-1, eef-1A.2, egl-10, egl-15, egl-19, egl-30, egl-44, egl-8, ephx-1, eps-8,
exc-5, exc-7, F07C6.4, F10G8.8, F11D5.1, F14B8.5, F25F8.1, F26F12.3, F28C1.3, F33G12.6, F43B10.1, F54C8.6, F54D1.6, fdgt-1, fln-2, fmil-1, frm-2, frm-3, frm-5.1, frm-7, ftt-2, gck-4, gei-1, gfrl-1, gid-2,
gogo-1, gpb-1, hda-4, hif-1, hlb-1, hlh-30, inx-1, inx-10, jac-1, jmjd-3.1, jph-1, K09F5.6, K10C3.4, kin-2, kin-29, klc-2, klp-4, kpc-1, ldb-1, let-526, lin-14, lin-17, lin-59, lrch-1, M02E1.1,
madd-2, magi-1, mig-10, mig-38, mig-39, miz-1, mnk-1, mrp-1, myrf-2, ncam-1, ncr-1, nhr-1, nhr-119, nhr-3, nhr-45, nhx-4, nlg-1, nlr-1, nrx-1, nsy-1, olrn-1, par-1, pes-4, pitp-1, plc-1,
plx-1, plx-2, pry-1, ptp-1, ptp-3, R03H10.2, R04E5.8, rbc-1, rei-2, rga-9, rgl-1, rig-1, rpm-1, rsf-1, scd-1, sea-2, sem-4, set-19, shn-1, siah-1, slo-1, sma-9, smp-1, snf-1, soc-2,
spc-1, spv-1, sup-37, syd-1, syd-2, syg-1, syg-2, syx-2, T01E8.1, T28D6.4, tag-278, tax-6, ten-1, tln-1, tmem-184, toca-1, toe-4, tpa-1, ttx-1, ttyh-1, tub-2, unc-103, unc-13, unc-14, unc-16,
unc-2, unc-33, unc-44, unc-51, unc-53, unc-70, unc-73, unc-82, unc-83, vab-3, vhp-1, W03G11.4, W06H8.6, wdfy-3, wdr-62, Y39G10AR.11, Y43F8C.3, Y64G10A.7, Y75B8A.6, zag-1, ZC190.4, zfh-2, zfp-1, ZK287.1, zoo-1
